Organism: Danio rerio
Source: Alliance of Genome Resources disease annotations
Evidence codes: IEA electronic annotation

Associated genes (1):
- dph5 (diphthamide biosynthesis 5): implicated via orthology, IEA based on DPH5 (Hsa)

Disease: neurodevelopmental disorder with short stature, prominent forehead, and feeding difficulties
An diphthamide deficiency syndrome characterized by distinct craniofacial features, multisystem dysfunction, profound neurodevelopmental delays, and neonatal death that has material basis in homozygous or compound heterozygous mutation in the DPH5 gene on chromosome 1p21.2.
Identifier: DOID:0070479
Synonyms: DPH5-RELATED DIPHTHAMIDE-DEFICIENCY SYNDROME; NEDSFF
Parent terms: is a diphthamide deficiency syndrome; is a Neurodevelopmental Disorders
